IER3
Homo sapiens, Harmonizome dataset Pathway Commons Protein-Protein Interactions

immediate early response 3. This gene functions in the protection of cells from Fas- or tumor necrosis factor type alpha-induced apoptosis. Partially degraded and unspliced transcripts are found after virus infection in vitro, but these transcripts are not found in vivo and do not generate a valid protein. [provided by RefSeq, Jul 2008] (NCBI Entrez Gene Database, 8870)

Link: http://www.ncbi.nlm.nih.gov/gene/8870
Set type: interacting protein
Association: protein-protein associations from low-throughput or high-throughput protein-protein interaction data
Measurement: association by data aggregation

Genes (14):
APP, BAG6, CAMLG, MAPK1, MAPK3, MCL1, PML, PPP2CA, PPP2R5B, PPP2R5C, PRNP, PTPA, TNFSF10, UBC
